Disease: Rheumatic Fever
Species: Homo sapiens
Database: DisGeNET, all sources
UMLS: C0035436
Class: Disease or Syndrome

Score 0.1 to 0.3 (3):
- CDKN2A (cyclin dependent kinase inhibitor 2A)
- TP53 (tumor protein p53)
- MYOM2 (myomesin 2)

Score below 0.1, mostly text-mined (91):
- HLA-DRB1 (major histocompatibility complex, class II, DR beta 1)
- MDM2 (MDM2 proto-oncogene)
- TNF (tumor necrosis factor)
- BMI1 (BMI1 proto-oncogene, polycomb ring finger)
- GAST (gastrin)
- GALNS (galactosamine (N-acetyl)-6-sulfatase)
- PAGR1 (PAXIP1 associated glutamate rich protein 1)
- RBM45 (RNA binding motif protein 45)
- NPM1 (nucleophosmin 1)
- COMMD3-BMI1 (COMMD3-BMI1 readthrough)
- CDK4 (cyclin dependent kinase 4)
- IL6 (interleukin 6)
- MBL2 (mannose binding lectin 2)
- PTEN (phosphatase and tensin homolog)
- TLR2 (toll like receptor 2)
- ATM (ATM serine/threonine kinase)
- RUNX1T1 (RUNX1 partner transcriptional co-repressor 1)
- CTLA4 (cytotoxic T-lymphocyte associated protein 4)
- EGFR (epidermal growth factor receptor)
- FCN2 (ficolin 2)
- HLA-A (major histocompatibility complex, class I, A)
- IL10 (interleukin 10)
- IL17A (interleukin 17A)
- TBX3 (T-box transcription factor 3)
- TGFB1 (transforming growth factor beta 1)
- MASP2 (MBL associated serine protease 2)
- CBX7 (chromobox 7)
- ABL1 (ABL proto-oncogene 1, non-receptor tyrosine kinase)
- ABO (ABO, alpha 1-3-N-acetylgalactosaminyltransferase and alpha 1-3-galactosyltransferase)
- ACTB (actin beta)
- PARP1 (poly(ADP-ribose) polymerase 1)
- BCR (BCR activator of RhoGEF and GTPase)
- RUNX1 (RUNX family transcription factor 1)
- CDKN2B (cyclin dependent kinase inhibitor 2B)
- CLU (clusterin)
- CRH (corticotropin releasing hormone)
- DMP1 (dentin matrix acidic phosphoprotein 1)
- E2F1 (E2F transcription factor 1)
- FCGR2A (Fc gamma receptor IIa)
- FCGR3B (Fc gamma receptor IIIb)
- FCN1 (ficolin 1)
- FGF1 (fibroblast growth factor 1)
- FOXM1 (forkhead box M1)
- GC (GC vitamin D binding protein)
- HARS1 (histidyl-tRNA synthetase 1)
- HLA-DQA1 (major histocompatibility complex, class II, DQ alpha 1)
- HLA-DQA2 (major histocompatibility complex, class II, DQ alpha 2)
- HLA-DQB1 (major histocompatibility complex, class II, DQ beta 1)
- AGFG1 (ArfGAP with FG repeats 1)
- ICAM1 (intercellular adhesion molecule 1)
- IDH1 (isocitrate dehydrogenase (NADP(+)) 1)
- IFNG (interferon gamma)
- IGFBP2 (insulin like growth factor binding protein 2)
- IGHG3 (immunoglobulin heavy constant gamma 3 (G3m marker))
- IL1B (interleukin 1 beta)
- IL1RN (interleukin 1 receptor antagonist)
- IL2RG (interleukin 2 receptor subunit gamma)
- CXCL10 (C-X-C motif chemokine ligand 10)
- MEFV (MEFV innate immunity regulator, pyrin)
- MNT (MAX network transcriptional repressor)
- MTTP (microsomal triglyceride transfer protein)
- MUC1 (mucin 1, cell surface associated)
- MYC (MYC proto-oncogene, bHLH transcription factor)
- NOTCH1 (notch receptor 1)
- PIK3C3 (phosphatidylinositol 3-kinase catalytic subunit type 3)
- PTH (parathyroid hormone)
- RARB (retinoic acid receptor beta)
- RHD (Rh blood group D antigen)
- TRIM21 (tripartite motif containing 21)
- TBX2 (T-box transcription factor 2)
- HNF1A (HNF1 homeobox A)
- TCF7 (transcription factor 7)
- TRBV20OR9-2 (T cell receptor beta variable 20/OR9-2 (non-functional))
- TWIST1 (twist family bHLH transcription factor 1)
- VEGFA (vascular endothelial growth factor A)
- VIM (vimentin)
- CCDC6 (coiled-coil domain containing 6)
- RAB11A (RAB11A, member RAS oncogene family)
- MBD2 (methyl-CpG binding domain protein 2)
- PRC1 (protein regulator of cytokinesis 1)
- DMTF1 (cyclin D binding myb like transcription factor 1)
- HUWE1 (HECT, UBA and WWE domain containing E3 ubiquitin protein ligase 1)
- POSTN (periostin)
- RASSF1 (Ras association domain family member 1)
- HARS2 (histidyl-tRNA synthetase 2, mitochondrial)
- SLC25A19 (solute carrier family 25 member 19)
- CDK5RAP3 (CDK5 regulatory subunit associated protein 3)
- HAVCR2 (hepatitis A virus cellular receptor 2)
- LINC01194 (long independently transcribed non-coding RNA 1194)
- POTEF (POTE ankyrin domain family member F)
- H3P10 (H3 histone pseudogene 10)
